Decreased Interleukin-13 Secretion MP:0008673
Mus musculus, Enrichr library MGI Mammalian Phenotype Level 4 2024

Set type: genes associated with a phenotype
Resource: http://www.informatics.jax.org/

Genes (22):
- Bhlhe41 (basic helix-loop-helix family, member e41)
- Ccr1 (C-C motif chemokine receptor 1)
- Ccrl2 (C-C motif chemokine receptor-like 2)
- Chi3l1 (chitinase 3 like 1)
- Chia1 (chitinase, acidic 1)
- Ccr4 (C-C motif chemokine receptor 4)
- Hrh1 (histamine receptor H1)
- Il13 (interleukin 13)
- Il17rb (interleukin 17 receptor B)
- Il21r (interleukin 21 receptor)
- Il4 (interleukin 4)
- Lig4 (ligase IV, DNA, ATP-dependent)
- Nfatc2 (nuclear factor of activated T cells, cytoplasmic, calcineurin dependent 2)
- Nfatc2ip (nuclear factor of activated T cells, cytoplasmic, calcineurin dependent 2 interacting protein)
- Nfil3 (nuclear factor, interleukin 3, regulated)
- Nme1-nme2 (Nme1-Nme2 readthrough)
- Prkcq (protein kinase C, theta)
- Rad50 (RAD50 double strand break repair protein)
- Rnf128 (ring finger protein 128)
- Rsad2 (radical S-adenosyl methionine domain containing 2)
- Sdc1 (syndecan 1)
- Stim1 (stromal interaction molecule 1)
